# GO0032471 reduction of endoplasmic reticulum calcium ion concentration

Organism: Mus musculus
Source: miEAA, miRWalk GO mature

microRNAs (2):
- mmu-miR-125b-5p
- mmu-miR-29b-3p
